abnormal vascular smooth muscle physiology
Mus musculus (genes given as human orthologs), Harmonizome dataset MPO Gene-Phenotype Associations

any functional anomaly of the nonstriated, involuntary muscle tissue of the blood vessels (Mammalian Phenotype Ontology, MP_0005595)

Link: http://www.informatics.jax.org/searches/Phat.cgi?id=MP:0005595
Set type: phenotype
Association: gene-phenotype associations from phenotyping studies of knockout mice
Measurement: association by various assays depending on phenotype

Genes (110):
PTK2B ADRA2B KLK3 UTS2R ASL COL3A1 RGS2 CACNB3 POMT1 GUCY1B1 CD44 EFEMP2 GPSM1 NCF1 DDAH1 SORL1 KCNN4 AGER RAMP1 ESR1 CCL13 ADIPOQ EDNRB ARHGEF12 APOE
POLDIP2 CBS CHRM5 GJA1 ACVRL1 ECE1 RORA CCN3 F3 SHC1 LMNA KLF5 CAV1 TRPV4 FGF2 HMOX1 KCNJ2 HPRT1 ACTA2 BMPR2 TLR3 AGXT2 IER3 MAP3K1 CRK
KCNK6 AGTR2 ZFP36 MMP9 SMTNL1 CHRD ZEB1 AVPR1A CACNA1H APEX1 ASIC2 P2RX4 IRS2 PSEN1 CHRM3 PTGDR NOX1 FBLN5 MMP2 MYH11 SMTN KCNMB1 PTPRM P2RY6 ADRA1A
PECAM1 TIMP3 ENG KCNA5 NOS3 TRPC6 PLOD3 BMAL1 PTGER2 REN VIM IL10 ATP2B4 ABCC9 APPL1 CSRP2 SMAD6 SLC4A7 NPR1 ADRA1B SPP1 IRAG1 IRS1 PRKG1 BCAR1
TRPC4 LEPR TBX1 PDC ESR2 GUCY1A1 CX3CR1 CTH PTGER3 NPY1R
